# Teebi hypertelorism syndrome 1

Organism: Homo sapiens
Source: GenCC gene-disease validity submissions

Genes (1):
- SPECC1L (sperm antigen with calponin homology and coiled-coil domains 1 like): strong (autosomal dominant, PanelApp Australia) PMID:21703590 PMID:25412741; strong (autosomal dominant, G2P) PMID:25412741 PMID:26111080

Identifier: MONDO:0800025
